# RAB25

Organism: Homo sapiens
Source: miEAA, miRTarBase mature

microRNAs (22):
- hsa-miR-202-3p
- hsa-miR-6735-5p
- hsa-miR-8071
- hsa-miR-548m
- hsa-miR-3689a-5p
- hsa-miR-583
- hsa-miR-6879-5p
- hsa-miR-577
- hsa-miR-4253
- hsa-miR-3689b-5p
- hsa-miR-4678
- hsa-miR-6862-5p
- hsa-miR-4632-5p
- hsa-miR-3689f
- hsa-miR-7843-5p
- hsa-miR-3689e
- hsa-miR-4520-3p
- hsa-miR-758-3p
- hsa-miR-8070
- hsa-miR-4436b-3p
- hsa-miR-3138
- hsa-miR-4761-3p
